# spermatogenic failure 73

Organism: Homo sapiens
Source: Alliance of Genome Resources disease annotations
Evidence codes: IAGP association of genotype and phenotype

A spermatogenic failure characterized by nonobstructive azoospermia due to meiotic arrest that has material basis in homozygous or compound heterozygous mutation in the MOV10L1 gene on chromosome 22q13.33.

Associated genes (1):
- MOV10L1 (Mov10 like RNA helicase 1): implicated, IAGP

Identifier: DOID:0070572
Synonyms: SPGF73
Parent terms: is a autosomal recessive disease; is a spermatogenic failure
